cholesterol; cholesterol, hdl; triglycerides; diabetes, type 2; ulcerative colitis; cholesterol, ldl; liver disease;
Homo sapiens, Harmonizome dataset GAD Gene-Disease Associations

disease cluster belonging to disease group metabolic (Genetic Association Database)

Set type: disease
Association: gene-disease associations curated from genetic association studies
Measurement: genetic association by data aggregation from genome-wide association and other genetic association studies

Genes (8):
- ABCB1 (ATP binding cassette subfamily B member 1)
- CYP1A1 (cytochrome P450 family 1 subfamily A member 1)
- CYP3A4 (cytochrome P450 family 3 subfamily A member 4)
- CYP3A5 (cytochrome P450 family 3 subfamily A member 5)
- GSTM1 (glutathione S-transferase mu 1)
- NAT2 (N-acetyltransferase 2)
- TPMT (thiopurine S-methyltransferase)
- UGT1A1 (UDP glucuronosyltransferase family 1 member A1)
